Organism: Rattus norvegicus
Source: Rat Genome Database disease ontology annotations
Evidence codes: IDA direct assay; IEP expression pattern; ISO sequence orthology

Genes annotated directly (9):
- Ccl2 (C-C motif chemokine ligand 2): IEP PMID:24631631
- Ccl7 (C-C motif chemokine ligand 7): disease progression, ISO PMID:20646081
- Ccr2 (C-C motif chemokine receptor 2): IEP PMID:24631631
- Ciita (class II, major histocompatibility complex, transactivator): IDA PMID:20478458
- Cxcr2 (C-X-C motif chemokine receptor 2): IEP PMID:22341067
- Fgf2 (fibroblast growth factor 2): ISO from CTD PMID:16631837
- Il17a (interleukin 17A): IEP PMID:19166776
- Tbx21 (T-box transcription factor 21): severity, IEP PMID:34916766
- Tnfrsf11b (TNF receptor superfamily member 11B): treatment, IEP PMID:32436602

Further genes annotated to more specific terms (2):
Ccr3, Elane

Disease: periapical periodontitis
Inflammation of the PERIAPICAL TISSUE. It includes general, unspecified, or acute nonsuppurative inflammation. Chronic nonsuppurative inflammation is PERIAPICAL GRANULOMA. Suppurative inflammation is PERIAPICAL ABSCESS.
Identifier: DOID:823
Synonyms: Acute Nonsuppurative Periodontitis; Apical Periodontitis
Parent terms: is a periodontitis; is a Periapical Diseases
Child terms with annotated genes: suppurative periapical periodontitis (1); periapical granuloma (3)
